microRNA set: lead ion transmembrane transporter activity (GO:0015094)
Species: Mus musculus
Database: miEAA, GO Annotations indirect mature

microRNAs (17):
- mmu-miR-15a-5p
- mmu-miR-467f
- mmu-miR-804
- mmu-miR-1967
- mmu-miR-466f-3p
- mmu-miR-466i-3p
- mmu-miR-362-3p
- mmu-miR-329-3p
- mmu-miR-379-5p
- mmu-miR-1193-5p
- mmu-miR-298-5p
- mmu-miR-212-3p
- mmu-miR-1839-5p
- mmu-miR-669f-3p
- mmu-miR-709
- mmu-miR-132-3p
- mmu-miR-582-5p
